Organism: Homo sapiens
Source: DSigDB
Evidence: PubChem bioassay activity

Targets (3):
- DRD2 (dopamine receptor D2)
- EIF4H (eukaryotic translation initiation factor 4H)
- ALDH1A1 (aldehyde dehydrogenase 1 family member A1): Potency 7.9433 uM

Compound: metronidazole
